GO term: G protein-coupled receptor heterodimeric complex
Species: Sus scrofa
Database: Gene Ontology annotations
Description: A protein complex that contains two G protein-coupled receptors (GPCRs) of different subtypes. Formation of a GPCR heterodimer may alter the functional property of the GPCR.
Identifier: GO:0038039
Synonyms: G-protein coupled receptor heterodimer; G-protein coupled receptor heterodimeric complex; GPCR heterodimer
Parent terms: is a G protein-coupled receptor dimeric complex
Aspect: cellular component
Evidence codes: IBA biological aspect of ancestor; IDA direct assay; IEA electronic annotation

Genes annotated directly (4):
- GABBR1 (gamma-aminobutyric acid type B receptor subunit 1): part of, IEA
- GABBR2 (gamma-aminobutyric acid type B receptor subunit 2): part of, IBA; IEA
- GPR156 (G protein-coupled receptor 156): part of, IBA
- SSTR2 (somatostatin receptor 2): part of, IDA PMID:24368669
